Relations of Homo sapiens EEF1A1P5 in curated interaction databases, through Pathway Commons

EEF1A1P5 interacts with ANG (IntAct) [PMID 28777577]; CFTR (IntAct) [PMID 36012204]; CTBP1 (IntAct) [PMID 31041561]; DYRK2 (IntAct) [PMID 32707033]; ESR1 (IntAct) [PMID 31527615]; KPNA5 (IntAct) [PMID 22810585]; MAPK14 (IntAct) [PMID 31980649]; MAPT (IntAct) [PMID 26402096]; NCBP1 (IntAct) [PMID 32960270]; PGR (IntAct) [PMID 33846359]; TRIM25 (IntAct) [PMID 22810585]; ZBTB18 (IntAct) [PMID 36414381].